Organism: Homo sapiens
Source: Harmonizome dataset DISEASES Text-mining Gene-Disease Association Evidence Scores
Set type: disease
Association: gene-disease associations from automated text-mining of biomedical literature
Measurement: association by text-mining

Genes (199):
PMP22, MPZ, GJB1, GDAP1, MTMR2, MFN2, EGR2, PRX, NEFL, FIG4, SH3TC2, SBF2, HSPB8, LITAF, HSPB1, GARS1, MTM1, FGD4, NDRG1, VAC14, TRPV4, DNM2, KIF1B, SBF1, INF2,
SULT2B1, SOX10, PIKFYVE, DYNC1H1, MTMR6, TEKT3, GJC3, AARS1, MFN1, PRPS1, GDAP1L1, YARS1, BSCL2, DHTKD1, ARHGEF10, COX10, LMNA, CDRT15, MFF, GNB4, ACKR1, CFAP126, GAN, SETX, TBC1D5,
KLHDC10, GJC2, MTMR3, MAG, PLEK, TMED2, RNF10, DRP2, IL17B, RAB7A, TVP23B, RAB24, DLG1, DENR, NBEAL1, TAOK3, TRAK2, RHOF, CRIPT, NDRG4, NTF3, CST7, HS3ST3B1, RPL9, TSG101,
COX6A1, SNX2, PMP2, PLEKHG5, NAB1, RAB35, GZMH, SPTLC1, HSBP1, LRSAM1, TFG, NDRG3, FMN1, MAGI2, VPS33A, RHOT1, MYO9A, KIF5A, MTMR1, PIK3R4, GJB5, CADM4, MED25, MTRFR, SNX1,
VPS29, CTDP1, HDAC6, UBE4B, SCN2B, BAZ1B, SUN1, NEDD4, ELP3, HRAS, EEA1, TPGS2, NEFM, EMP3, POLG, LAMP2, ZNF185, ACTR2, AGPAT2, KCNH6, NRG2, SLC23A2, GJA1, KLF10, RACK1,
DNAH14, DNAH12, HGS, MYLIP, ATP7A, INPP4B, CNTNAP1, USP6, EMD, MECOM, PGK1, GSTT2, GZMK, TUBB2A, EPS8, HINT1, SLC23A1, GSTT2B, ICMT, VCP, HADHB, TUBB, BBS10, OPA1, NMNAT1,
RPLP0, CANX, DDX20, HOXD10, DDX47, LMNB2, NFASC, SCN8A, XG, RAB6B, KLHL2, KIF1A, INA, SH3GL1, SCN3A, VPS35, NAB2, DNAH9, BID, SLC12A6, UBQLN2, GJD2, NRG1, NGFR, MBP,
MYL3, TDP1, PLP1, CNTF, CKAP5, ACO1, SPTBN2, GPHN, ADD2, DNM1, DNAH5, HTN3, PNPLA6, MBD4, XPNPEP1, SRI, TNFRSF4, CCNA1, UPF1, EMP1, IL4R, OGG1, KCNQ1, EEF1A1P6

Gene set: charcot-marie-tooth disease
